Organism: Homo sapiens
Source: Alliance of Genome Resources disease annotations
Evidence codes: IAGP association of genotype and phenotype; IEA electronic annotation; IEP expression pattern

Associated genes (17):
- ALPG (alkaline phosphatase, germ cell): implicated via orthology, IEA based on PHO8 (Sce)
- ALPI (alkaline phosphatase, intestinal): implicated via orthology, IEA based on PHO8 (Sce)
- ALPL (alkaline phosphatase, biomineralization associated): implicated via orthology, IEA based on PHO8 (Sce)
- ALPP (alkaline phosphatase, placental): implicated via orthology, IEA based on PHO8 (Sce)
- ARHGAP28 (Rho GTPase activating protein 28): marker, IEP PMID:19885562
- EPB41L3 (erythrocyte membrane protein band 4.1 like 3): marker, IEP PMID:10888600
- GSTM3 (glutathione S-transferase mu 3): implicated, IAGP PMID:16598069
- HGF (hepatocyte growth factor): marker, IEP PMID:12115353
- KMT2D (lysine methyltransferase 2D): marker, IEP PMID:26240495
- MN1 (MN1 proto-oncogene, transcriptional regulator): implicated, IAGP PMID:7731706
- MTRR (5-methyltetrahydrofolate-homocysteine methyltransferase reductase): implicated, IAGP PMID:18483342
- NF2 (NF2, moesin-ezrin-radixin like (MERLIN) tumor suppressor): implicated, IAGP PMID:7669741
- SMARCB1 (SWI/SNF related BAF chromatin remodeling complex subunit B1): implicated, IAGP PMID:22038540
- SMARCE1 (SWI/SNF related BAF chromatin remodeling complex subunit E1): implicated, IAGP PMID:29409008
- SPON2 (spondin 2): marker, IEP PMID:19885562
- XRCC1 (X-ray repair cross complementing 1): implicated, IAGP PMID:18330515
- XRCC3 (X-ray repair cross complementing 3): implicated, IAGP PMID:18330515

Further genes annotated to more specific terms (4):
PDGFB, PTEN, SUFU, TP53

Disease: meningioma
A central nervous system cancer that are manifested in the central nervous system and arise from the arachnoid cap cells of the arachnoid villi in the meninges.
Identifier: DOID:3565
Synonyms: meningiomas; meningiomatoses; meningiomatosis; meningothelial cell tumor; multiple meningioma; multiple meningiomas
Parent terms: is a central nervous system cancer; is a Nerve Tissue Neoplasms; is a Vascular Tissue Neoplasms; is a Meningeal Neoplasms
Child terms with annotated genes: familial meningioma (6); meninges sarcoma (1)
